# E2F2

Organism: Homo sapiens
Source: miEAA, NPInter mature

microRNAs (13):
- hsa-miR-300
- hsa-miR-17-3p
- hsa-miR-155-3p
- hsa-miR-708-3p
- hsa-miR-331-3p
- hsa-miR-365a-3p
- hsa-miR-381-3p
- hsa-miR-365b-3p
- hsa-miR-3188
- hsa-miR-125b-5p
- hsa-miR-33a-3p
- hsa-miR-558
- hsa-miR-3173-3p
